ZNF92 (zinc finger protein 92)
Homo sapiens, DoRothEA, low-confidence levels D and E

Confidence scale: A (highest, curated) to E (lowest, predicted from motifs or co-expression)

Confidence D, positive mode of regulation (458):
PIP5K1P1 FRMD4A ATP2B2 CTD GMDS FGD4 SYN3 IL21R OSBP2 RNU7-1 TNS3 PVT1 MARK4 ATRNL1 ANK3 AC010649.1 GLIS3 CACNA1A PLA2G6 ZC3H15 PBX3 PAK4 PACRG LINC02205 TRIOBP
CACNB2 LINC00511 ARID3A LINC00856 PBX1 LFNG DLG1 SH3TC1 TCF20 ALCAM GTF2IRD1 ERCC1 WNT7B TGM2 RHO STRBP BPIFB4 CLASP2 CEBPB DNAJB12 KIF26A ZNF385D SNOZ6.1 RAI1 CLIP2
GALNT10 PRKD2 TIAM1 EPHA2 FLNB LPP TCF3 NR2F6 SLIT3 SYT1 DLG2 SHOC1 AKAP6 IFFO2 GAS7 ABCC3 TTC28 SH3PXD2B TRERNA1 RXRA SMAD3 DKK3 PPP2R2C KCNK3 MYRF-AS1
FBLN2 MIR23A DOCK2 TBC1D1 NCOR2 RPS18P13 NPAS1 TJP3 CLIC5 FCHO1 TMC1 CDH6 FBN3 ANKS1B TNRC18 RAC2 RGS3 VSTM2L NCKAP1 PACSIN2 PLXNA1 GRIK4 MDS2 MICALL2 LINC01422
LINC01767 SPOCD1 SPRY4-AS1 LL22NC01 ARHGAP45 PLCE1 PALM LINC02580 CACNA1I LDLRAD1 AKNA COL13A1 SLC29A4 LINC01267 CMIP AXL LINC00523 MFNG UNC13A TMEM143 SYNPO TRPM3 KLC3 ARHGAP32 ARSI
FRMD4B ABCA7 KIAA1671 FAM222A OFCC1 PDE4D NFATC2 PAPPA ATP13A2 HTRA3 SPOCK1 LITATS1 GSE1 PLXNA2 PRKCD NCAN SCUBE1 MITF TENT5B ATG4D ZNRF4 ELFN2 CREB5 TLE2 ZFAT
MN1 ERGIC1 PRPF31 CALD1 CCDC33 CORO2B GIPC1 ERBB4 SIPA1L1 SPAG16 KIRREL1 RASAL1 COL16A1 SYNPR TLN2 RBMS3 HIVEP3 RN7SL636P PDGFRB CSF3R ESRRG AC006076.1 BHLHE40 ABCB9 PTGIS
LAPTM5 SDC3 ANK1 PARD3B SLC5A11 TPST2 TRPV4 TDRD3 C14orf132 SPTBN4 LINC01841 EYA2 AUTS2 TMEM161A KATNIP PLXDC2 COL27A1 CHST15 MIATNB COLGALT1 CCDC88C FIBCD1 ADGRG1 PTPRD RPGR
KCNAB1 MCTP1 TFEC KCNMA1 TCF4 PHF19 SLC6A6 CDH22 LINC00973 SSBP3 WASF2 FOXN4 RBMS1 FGGY CYTH4 LINC00824 R3HDM4 HPCAL1 TTC39A CXXC5 CROCC MYL10 DNM2 PIK3R2 RBM19
E2F2 PTPRM PDE4C LINC01567 SRXN1 EPHB2 TOX2 DPP9 LINC01638 VAV3 LRP5 SEMA6B PPP2R2B EPHB3 ADGRB2 HDAC11 CNGB1 MYEOV ARHGAP35 ARHGAP26 AL163953.3 TMEM244 DNAJC6 ETS1 RIN3
SLC8A2 TSPAN18 IQSEC1 GDF15 KIF6 VAV2 CCDC171 NAV1 EHD2 TPRG1 ARHGEF10L ECE1 DAB2IP TLE3 ADAMTS9 MAML2 GALNTL6 PTPRJ P3H2 SORCS2 SLC8B1 PADI1 ALDH3B1 ATP6AP1L ADORA1
STRA6 COL26A1 BCL3 AP1M1 MDGA1 BCKDHB MIR326 DNAH1 P2RY6 BCAR3 KCNIP4 TEX41 PLCB1 AC005753.1 CRB2 RANBP17 FBLN1 ME3 CPNE5 PDE4B NAV2 LINC00592 SYNE1 TENM2 SRC
CEP128 SMAD6 TMCO4 ZNF469 CCDC85C HMCN2 TMEM119 SEMA4A LINC00598 CUEDC1 NFIC MBNL2 TLE5 FILIP1L LINC01358 BBC3 CPNE2 ABCA13 SHANK2 TENM4 CEACAM16 SREBF1 MUSK TPM4 RBM47
DYSF INPP4B NKAIN2 ARHGEF1 MAN1C1 HDAC4 PLXND1 PLCG2 ARHGEF17 STAT6 ZMIZ1 MIR3681HG LINC01214 GAS2L1 EPB41L1 NCALD ALPL CASC15 MISP CLEC19A SH2B3 MIR4669 ARHGAP8 GABBR2 KANK2
RPL39P38 HRH1 MAP2 ARMC3 DOCK6 PRKCH PTK2 SNORD74 ZMYND8 TNS1 HOMER3 LINC02145 UBE2CP3 MET PDGFB SREBF2-AS1 DUSP10 SNX31 COX6CP16 MIR5093 PHACTR2 SGIP1 LINC01484 KAZN JAK3
DYRK1A GDPD5 FGFR3 CYB5R3 LINC01271 PDLIM5 PRR5 DAB1 MTCL2 SLC8A1 TCOF1 TNRC6A LINC01270 HIVEP2 LITAF IL4R PDE7B FOXP1 LINC02869 MYO7A PREX1 FOXO6 KIAA1755 ABLIM2 PHC2
DLGAP4 SCARB1 CELF5 ARID5B LDLRAP1 LINC01088 LINC00963 AC005514.2 IMMP2L BMPR1B NT5DC3 LINGO1 LRMDA NEK6 COL8A2 ASAP1 PLIN4 PADI3 NHSL3 ITPR2 KSR1 FTO CTBS PLOD1 TGFBI
ARHGEF3 SEPTIN9 AHDC1 MEF2D MAST3 CTIF FGF18 LAMC3 SEMA3C LINC01411 ELN SNX29 PELATON PSD3 SMUG1P1 ARAP3 RN7SL329P PTPRS TOGARAM2 SIPA1L3 GLI2 AQP1 CUX1 ITGA11 ERC2
RP1 ROR1 CNIH3 EMP1 CADPS CIITA PITPNM3 PLEKHA5
